# Syndromic congenital sodium diarrhea ORPHA:563708

Organism: Homo sapiens
Source: Enrichr library Orphanet Augmented 2021
Set type: genes associated with a disease
Resource: http://www.orphadata.org/

Genes (101):
PRR15L, SOWAHB, LLGL2, EPCAM, MARVELD3, SPDEF, MARVELD2, CNKSR1, LCN2, SMIM22, PRSS8, KRTCAP3, MAL2, CLDN7, SCNN1A, C1orf210, CDH3, TFCP2L1, FA2H, GRHL2, CRYBG2, CRB3, TMEM61, RAB25, TSTD1,
C1orf116, DENND1C, CDC42BPG, IRF6, ATP2C2, CDH1, CHMP4C, C19orf33, SLC52A3, HOOK1, ESRP1, CEACAM6, AGR2, CD164L2, GALNT3, RAB19, FAAH2, S100A14, EVPL, ELF3, CD24, LAD1, TJP3, CDS1, C6orf132,
PROM2, MYO5C, EPHA1, CLDN3, KDF1, CBLC, SACK1F, TACSTD2, CAPN13, ANO9, ALDH3B2, RBBP8NL, BICDL2, SLC37A1, TMC4, LSR, CLDN4, STXBP2, ESRP2, GRB7, GPRIN2, AP1M2, VAMP8, B3GNT3, SPINT2,
DEGS2, BSPRY, MAPK13, SMPDL3B, MAP7, WFDC2, SPINT1, EHF, TMEM125, DSC2, FXYD3, ILDR1, EPN3, RBM47, KRT19, ST14, OVOL1, F11R, OVOL2, FAM110C, TC2N, ARHGAP8, CDC50B, MPZL2, PRSS22,
TMPRSS13
